# Ectromelia virus ERPV disulfide bond formation pathway protein

Organism: Homo sapiens
Source: Enrichr library Virus-Host PPI P-HIPSTer 2020
Set type: human proteins that interact, or are predicted to interact, with a virus or viral protein
Resource: http://phipster.org/

Genes (38):
ALB, APP, ATM, BAG3, CD8B, CTLA4, CTNNB1, EP300, ESR1, EZR, GFER, GRB2, HDAC1, HSPA4, IGSF9, MSN, MXRA8, RAD23B, SFN, SIRPB2, SRC, STAT1, STAT3, SUMO1, SUMO2,
TRGV3, TRIM28, UBC, VARS1, VCAM1, VPREB3, VSTM2B, YWHAB, YWHAE, YWHAG, YWHAH, YWHAQ, YWHAZ
